periportal
Homo sapiens, Harmonizome dataset GeneRIF Biological Term Annotations

Set type: biological term
Association: gene-biological term associations from literature-supported statements describing functions of genes
Measurement: association by literature curation

Genes (11):
AQP1, FAS, GPT, IFNG, IL13, KRT7, NOTCH2, PROM1, TGFB1, TLR4, TNF
